P9.p(WBbt:0006897)
Caenorhabditis elegans, WormEnrichr library Anatomic Associations WormBase 2018

Set type: genes associated with an anatomical structure

Genes (13):
- egl-17 (uncharacterized protein)
- bar-1 (Beta-catenin/armadillo-related protein 1)
- ref-2 (Zinc finger transcription factor ref-2)
- nhr-25 (Nuclear hormone receptor family member nhr-25)
- lin-31 (Protein lin-31)
- ect-2 (Protein ECT2)
- lin-12 (lin-12/Notch intracellular domain)
- sur-2 (Mediator of RNA polymerase II transcription subunit 23)
- ddb-1 (DNA damage-binding protein 1)
- cki-1 (Cyclin-dependent kinase inhibitor 1)
- ceh-20 (Homeobox protein ceh-20)
- eps-8 (SAM domain-containing protein;SH3 domain-containing protein)
- mab-5 (Homeobox protein mab-5)
